H3K4me3 heart mm9 (part 1 of 2)
Mus musculus, Enrichr library ENCODE Histone Modifications 2015

Set type: genes marked by a histone modification in a cell type, from ChIP-seq
Resource: http://genome.ucsc.edu/ENCODE/downloads.html

Genes (3156):
4933408J17Rik, Polq, Itpripl1, Racgap1, Gimap4, Tent5b, Zfp953, Vwa1, Gpatch2, Rwdd3, Snrnp200, Pld1, Plk3, Cnot9, Aifm1, Nkx2-4, Zfp958, Letm1, Nmu, Cybrd1, Nckap1, Tjp1, Xpo1, Zbed3, Cdk18,
Prc1, Plekhg6, 4933427E11Rik, Insl6, Ring1, Lingo4, Mtmr9, Zfp784, Ago1, Glrx2, Syndig1l, Dtx3l, Zfp354c, Apc, Pisd, Scn9a, Pih1d1, Itga1, Gabpb2, Ereg, Chst1, Adamts15, Pcdhac2, Nostrin, Pcdhgb1,
Sbspon, Kcnh1, Mall, Tmem214, Cep120, Masp1, Gna14, Ifitm7, Ythdc1, Syt10, Slc1a1, Ift70b, Adora2b, Nop58, Adm2, Gpr158, Skic8, Hsd17b11, Lhcgr, Srek1ip1, Acy3, Foxp2, Ttll9, Mir9-1, Irak1bp1,
Evc, Gbf1, Crls1, Zfp61, Tmem221, Cfap77, Tspan13, Trim2, Hsd17b8, Commd2, Sack1d, 1110059G10Rik, Xpo5, Acot4, Dsn1, Zmynd15, Terc, Galnt5, Colec11, Cxcl16, Chrnb4, Eps8l2, H2-Aa, Rnf144b, Slc7a7,
Pcdhgb8, Gnptg, Adipor2, Tmem145, Ldoc1, Mmp25, Rasl10a, Snord49b, Polr3b, Stoml2, Tmem170, Mrpl27, H3c8, Anapc10, Dusp26, Gm5113, Zfp770, Med10, Grk3, Mettl6, Map7d2, Slc35e2, C1qtnf4, Dynlt1a, Tsc22d1,
Fbxw10, Rubcnl, Churc1, H2-T11-ps, Rab42, Dlx2, Maob, Rasa2, Fam110c, Serpinb8, Flad1, Nrdc, Slc16a6, Nsg2, Ssr3, Vat1, 9530082P21Rik, Tbx18, Usp39, Tspan33, Ptrh2, Zfp612, Lrrc49, Fancf, Lars1,
Gfod2, Tmem170b, Mturn, Entpd3, Dmbx1, Alox15, Prss12, Psmd12, Cav2, Cdc16, Sgcg, Ywhaq, H3c6, Castor2, Tank, Pts, Adamtsl4, Snora78, Gprin1, Scrib, Zim1, Commd1, Dusp5, Agpat2, Zpbp,
Ttbk1, Camta2, Tacc2, Gtf2a1, Atoh1, Dedd, Lrpprc, Mir99ahg, Rab15, St3gal4, Eny2, Mettl15, Nckap5, H4c6, Lzts3, Hikeshi, Pou3f4, Robo4, Igsf10, Kif24, Pear1, Shcbp1, Sec14l5, Entrep3, Psma7,
Rbm34, Cox4i2, Thap12, Gk5, Lman2l, Lemd3, Nvl, Mfn2, Fbxl12, Rgs11, Ube4b, Uckl1, Slc38a7, Bnc2, H3c4, Itfg2, Ms4a7, Gm16894, Cttn, Dpf1, Mphosph6, Ddx31, Borcs8, Kdr, 1110038F14Rik,
BC026590, Garem2, Drc11, Pla2g2c, Gjd2, Mrpl48, Dpy19l2, Natd1, Il7, Gprin3, Mir1932, Clpb, Bdkrb2, Gprc5a, Polr3h, Fam229b, Bola3, Krcc1, Abcc3, Tle2, Tnfsf10, Brk1, Stxbp2, Samd12, Mcf2,
Zfp870, Gatm, Dcaf1, Aldh1a3, AI836003, A430035B10Rik, Rpn2, Agfg2, Hapln3, Map3k15, Lama3, Cuta, Zfp872, Kcng3, Ctss, Vamp4, Ptpn3, St3gal6, Cldn3, Pex6, Pnkp, Oas1c, Ppfia2, Plcd3, Lrrc14,
G530011O06Rik, Rnh1, Pcdhga4, E130006D01Rik, Pparg, Spata17, Cryl1, Rab9b, F5, Cope, Spc24, Fv1, Tnfrsf22, Procr, Asns, Tonsl, Rasgrf1, Pik3c3, G6pdx, Cc2d1a, Dtx4, Mipep, Trp53i13, Reno1, Rem1,
Tmem131, Map6d1, Dhdds, Cthrc1, Zkscan16, Cysltr1, Id4, Tubb6, Kcnk5, Rarb, Bmpr2, Tmem18, Cdk1, Zfp707, 4933404O12Rik, Gipc3, Chrm2, Spef1l, Trim28, Fn3k, Trmt10a, Nek4, Rab13, Duoxa2, Ttc33,
Rap1gap2, Eid2, Suz12, Mir762, Abca8b, Scamp1, Mrps23, Eya4, Kif9, Fra10ac1, Cend1, 2310034G01Rik, Apobec1, Ahr, Ufsp2, Slc4a4, Lrrc34, Lsm12, Prickle2, Ube2a, Abcb10, Vma22, Igf1r, Clmb, Fbln7,
Mir5132, Agbl2, A630001G21Rik, Tgoln1, Zfp935, Cfap263, Zfp759, Gm10778, Nhlrc3, Kdm5b, Gch1, Zfp184, Rnf111, Ipo7, Stk33, Lrrtm3, Nudt8, H2bc8, Mms19, Mid1, Dclk2, Dgkg, Lhx2, Srgap1, Dhx34,
Lss, Klhdc8a, 1110038B12Rik, Lingo3, Trpm2, Msrb1, Lrrc27, Slc2a8, Paip1, Nfe2, Lrrc75b, F3, Pdlim3, Rap2c, Slc60a2-ps2, Ppp2r3c, Pex11g, Ppig, Gm5148, Dipk2b, Tifa, S100a6, Glt1d1, Mir3091, Zfp605,
Srarp, Chac1, Mblac1, Tcf25, Slc12a6, Hcn4, Shkbp1, Akap5, Rdh12, BC028528, Prpf39, Eef1a2, Mc5r, Cyb561d1, Gabrq, Nt5m, Ppp1r1b, Wdr4, Haus1, Cdh12, Crtc1, E330013P04Rik, Ethe1, Ccn3, Il15,
Atp8b5, Gm5087, Lmtk2, Mob3c, Fndc4, Aif1l, Spsb2, Rassf5, Aldh3a2, Pkd2l2, Tk1, Srd5a1, Wdr72, Efcab14, Cdk16, Anapc1, A230070E04Rik, Abcb1a, Nin, Cstf2, Ubfd1, Vstm2a, Rnf5, Mtnr1a, Shoc2,
Nop10, Cimip2c, Naga, BC003331, Bscl2, Klhl4, Nprl3, Poldip2, Nox4, Ganc, Mpp1, Sdc2, P2ry2, Bmyc, Sgta, Plcl1, Pop7, Abca6, Zfp512b, Matcap2, Otulin, Aldh2, Rps6ka5, Get1, Cep72,
Zmat4, Egflam, Fbxo41, Ckap2, Oacyl, Zcchc24, Rchy1, Kcnt2, Tomm6, Cenpm, Adgrg2, Zfp780b, Nemf, Firre, Tpm2, Zranb2, Zfp575, Tmem140, Med6, Fam227a, Wdr31, Surf6, Tcta, Tsc1, Agtr1b,
Ifi211, Stub1, Rbm48, Stn1, Rps9, Slc35f3, Gne, Hivep3, Mrc1, 4930404I05Rik, Glcci1, Fsd1l, Colec12, St6galnac3, Dnajc25, Sord, Dnajc10, D330023K18Rik, Itpk1, Pik3c2g, Dnajc12, Megf8, Stk39, 2810405F15Rik, Rnf17,
Pcsk2, Adam32, Ctsl, Ercc3, Timm29, Wnt2, Rbm11, Ddb1, Hspa8, Haus3, Lratd1, Saal1, Rps19bp1, Med27, Lrfn1, Srgap3, Tcp1, Uggt2, Aldh9a1, Polk, Slc16a12, Dmap1, Myd88, Isl2, Chrm4,
Rab3d, Pax9, Eif3m, 2900041M22Rik, Notch3, Orc6, Dvl2, Adcy4, Hspa4l, Plekhm1, Doc2g, AW209491, Espn, Mfap1a, D330050G23Rik, Rnf144a, Fbxw17, Stard4, Fzd10, Ppp4r4, Dffb, Lnx1, Mfsd6, Bbs1, Pcdhb1,
Bcar3, Srsf1, Rab11fip4, Ca8, Tagln3, Trappc13, Ildr1, Polr3c, Zfp619, Zbtb3, Olfm1, Ebna1bp2, Zfp108, Cenpw, Acox3, Ranbp6, Hdhd3, Emilin1, Tmem71, Myb, Ttf1, BC023829, Dhx9, Trim14, Ebag9,
Txndc9, Fam163b, Pak2, Mettl3, Tes, Pelp1, Epha3, Pou4f1, Flt3l, Cep63, Prim1, Prkcsh, Zfp426, Ech1, Lhx1os, Tlx1, Rexo4, Gab2, Fsd1, Inpp5f, Gm13031, Socs5, Dapk1, Cnnm2, Thtpa,
1700017G19Rik, Dkk1, Meiob, A930001C03Rik, Tmem114, Galnt15, Cda, Degs1, Stac, Ssh3, Lin28b, Arhgap33, Fndc3c1, Nt5c, Bcl3, Zc3hav1l, Slfn8, H2-Q10, Chsy1, Mmp28, Ttf2, Akap8, Aldh1a1, Bet1, Adamts3,
Dennd2d, Arpc3, Cdyl2, Fbxo21, Rbm26, Nfatc2, Gxylt2, Cfap43, Lrrfip1, Col6a6, Dclre1a, Mia2, Pank4, Gm20754, Rpl35a, Syce2, Lmo7, Zfp945, Kcnb1, Zfpl1, Rab27a, Nhlrc1, Cdh4, Polr2f, Drc1,
Smyd2, Hddc3, Tubd1, Vdr, Brd9, Zfp239, Hdac8, Ctc1, Shmt2, Cwf19l2, Ptpru, Golga1, Rab39b, Gtpbp10, Nup62, Nr2c2ap, Inava, Nxph3, Irgm1, Slc2a5, Dbn1, Pola1, Gnaz, Mcmdc2, Atp1a3,
Ccnt1, Efcab7, Slc44a3, Ctu1, Adh5, C1qtnf7, Snhg10, Coxfa4l3, Liph, Gng11, Papln, Ift57, Cyb5d2, Ndufaf1, Clec2d, Klhl31, Apln, Lepr, Srcin1, Lpar4, Chrna7, Fam98c, Rbm3os, Ddx27, 1700001G11Rik,
Adi1, Nthl1, Adar, Lrfn3, Ifi205, Arhgap35, Paqr4, Mlx, Rab29, Lrpap1, Zfp871, Tpcn1, Nt5c1a, Vcpkmt, Mrrf, H4c2, Scg3, Garem1, Mtif2, Mpp3, Mrgprf, Adam23, Ankrd34b, Paf1, Reps2,
Mospd3, Kash5, Nusap1, Rps23rg1, Tmem151a, Pcdhga3, Prelid2, Edc4, Stx12, Tial1, Irag1, Gbp2, Dnajc16, Gm19710, Idh1, Naf1, Zfp169, Minpp1, Spaca1, Themis2, Kifc5b, Phpt1, Sae1, Armh4, Steap4,
Fbp2, Polr3a, Mbnl3, Lrig3, Stpg2, Slc17a9, Zfp572, Zfp128, Unk, Tor1a, Trim56, 4930581F22Rik, Meis1, Lrrd1, 2310030G06Rik, Mrpl10, Gstm7, Poln, Aasdhppt, Zmpste24, Ifi30, Map3k2, Mlh3, Sike1, Evpl,
Top2a, Rnaseh2a, Prkcb, Cyp46a1, Slc2a10, Slc7a8, Wbp4, Fkbp3, Efhd1, Uaca, Stox1, Ythdc2, Epha4, Ccdc66, D030025P21Rik, Stard6, Tnfrsf21, Cftr, Aqp3, Hdgfl2, Cpne2, L3mbtl4, Dhx37, Polr3f, Pcdhga7,
Hrk, Zfp946, Il12rb2, Spag8, Ky, Rad18, Cxcl1, Sppl2a, Mtmr7, Shroom3, Stam2, Hebp2, Zbed5-ps, Atp8a2, Pop5, Gm5124, Fibin, Rsl1, Smyd3, Gdap1l1, Sart3, Ppara, Decr1, Drg1, Smarcd1,
Atosb, AU021092, Sox21, Dipk1c, Slfn5, Tmem41b, Gnl2, 4930509E16Rik, Lipg, Spdyaos, Gm10791, A930007I19Rik, Tep1, Tbcel, Scin, Toe1, Alg14, Aldh6a1, Zfp866, Slc7a4, Noc3l, Htra1, Cxcl9, Magi2, Dnajc28,
Sertm1, Layn, Smim30, Tubg2, Rorb, Mfsd2b, Ntn1, Atg2b, Letm2, Cfap300, Mir3960, AU041133, Rab4b, Itpka, Ndufb3, Tnfaip6, Siah2, Hrh2, Dsc3, Dmxl1, Fmod, Ddx60, Sugp1, Sh3gl3, Fntb,
Apela, Ryr1, Brd7, Nfrkb, Zfp182, Kcne4, Tgm1, Nags, Sec22b, Dlg3, Sema4d, Fam216a, Ppcs, Crlf1, Tnc, Gm12522, Ppme1, Cyp4b1, Etv5, E330020D12Rik, Ccn4, Sp100, AI429214, Pomk, Cd46,
Ddx46, Hoxd3, Lrfn4, Vps39, Sbk1, Klf16, Prrt3, Tmem204, Lrrc36, Asb18, Ift70a1, Ttc38, Zfr, Ppp6c, Frmd5, Bdp1, Rab33a, Faap24, STXBP3A, Acvr1, Prdm11, Doc2b, Oaf, Dleu7, Tnfaip2,
Vps52, Nupr1, Dcdc2a, Ift172, Rbm15b, Cfap206, Selenow, Dnaaf3, Mrpl33, Tpd52l2, Sox2, Micu1, Vps13a, Syt14, Zfp641, Sypl2, Marchf9, Pon3, Pak6, Crnde, H4c14, AI317395, Slc25a14, Ccne2, Gm14379,
Fadd, Gba1, Fam168a, Atp6v0b, Sgcd, Pdk3, Parp10, Gosr1, Gtf2a1l, Ephx3, Uqcc2, Fastkd3, Pacrgl, Gm266, Pbx4, Klrg2, Dusp15, Baiap2l1, Eif2s3y, Mr1, Cfap276, Tgfbi, Mcoln3, Uba6, Gas2,
Zfp110, Lin7b, Ino80c, Clip3, Cltb, Gorab, Enpp2, Gdap2, Smim10l2a, Hap1, Tlr4, Klf8, Apbb3, Hs3st6, Tmem200a, Kremen2, Aatf, Ahrr, Cdk5rap2, Fzd2, Xpa, Mrtfb, Gpr153, Mkrn1, Ift25,
Pdgfd, Lrrc15, Clgn, Nmbr, Pnrc2, Ankrd13a, Clstn1, Zfp456, Cdk5r2, Pdk4, Sepsecs, Grin1, Fjx1, Mmp11, Chmp4c, Pacsin1, Armcx4, Atad1, Mei4, Sned1, Eif2s3x, Larp6, Taf8, Kank3, H3c11,
Arf2, Mllt11, Mcts1, Ube3d, Gusb, Lyve1, Ptprm, Dcc, Cth, BC005764, Pex14, Klf13, Prorp, Ap4e1, Osgin1, Nkd2, Etaa1, Shfl, A930024E05Rik, Cog3, Map3k10, Ifitm3, Wdr18, Cmpk2, Slc39a13,
Mvp, Gsta4, Utp15, Zfp593, Cog7, Trim27, Nmral1, Creb3l4, Gemin8, Gm10549, Gata3un, Batf, Diaph3, Naxe, Rabggta, Zfp850, Tpcn2, Tdrd1, Fkbpl, Plaur, Bub3, Rnf182, Galnt9, Zfp786, Plekha1,
Nod1, Pbld2, Tcp11l2, Vcpip1, Pygb, Ptk2b, Wfdc1, Nans, BC031181, Ccdc122, Amigo3, Ints1, Slc35b2, Slc18b1, Bcan, Foxd1, Rtp4, Gpr155, Gm6787, Sirt6, Peg13, Ino80dos, Lipe, Prtg, Gtf2f2,
Por, Unc119, Slc43a3, Jade2, B3galnt2, Parp1, Megf10, Nuak2, Ints9, Atg4c, 1700120C14Rik, Dhfr, Mir210, Ssu72, Alkal2, Zfp24, Olig2, Slc19a3, Senp1, Dock5, Gsto2, Trim36, Rspo2, Hapln4, Esco1,
1810021B22Rik, Spef1, Mrpl9, Alkal1, 1810044D09Rik, Klf15, Casp4, BC051226, Zmat2, Nipal4, Asb12, Itgb4, Gpnmb, Plekha3, Eef1akmt2, Ifitm10, Clcn6, Atp13a1, Ergic2, Dusp2, Chp2, Idh3a, Kdm2b, E2f1, Rad9a,
Shroom2, Aig1, Scimp, Coch, Rras2, Zfp459, Lpar1, Zdhhc1, Aldh16a1, Ipo5, Mcts2, Lhx1, Gm6938, Vps37c, Tgoln2, N4bp2l1, Chm, Shisa2, Eln, Grhl3, Polr3gl, Fam228b, Rbm12b1, Htr5b, Dnaaf4,
Sgpp2, Casp3, D630023F18Rik, AK129341, Tfam, Smyd5, Rexo2, Snhg18, Ubxn8, Pla2g7, Kansl2, Inpp1, 2610203C22Rik, Nebl, Fam131c, Dpy19l1, Lilra5, Ccdc88a, Hps5, Armc3, Hes5, Rbm10, Dffa, Foxi3, Zfp983,
Ntsr1, Gstp1, Pde1b, Ascl4, Krtcap2, Enpep, H2bc13, Nhlrc2, Sema6d, Atxn10, Cacnb2, 5730522E02Rik, Zfp658, Xaf1, Sprn, Naaa, Actr1b, Zbtb43, D630045J12Rik, Tmbim4, Aplf, Tada2a, Zfp879, Tomt, Aldh3b1,
Gtf2f1, Gpr101, Mettl18, Pdik1l, Trp73, Gltp, H3c2, Rbm18, Ift56, Slc35f2, Ttc1, Depdc7, Gfm1, 1500009L16Rik, Kpnb1, Maff, Gal, Top3a, Pcdhga1, Nat8f4, B4galt7, Kank4, Atf6, Zc3h12a, Stx8,
Thumpd1, Nog, Col27a1, Zfp558, Agbl4, Insyn2b, Tex2, Fes, Ppl, Dusp16, Pa2g4, Sox14, Surf1, Gm15133, Tead4, Tigd3, Cenpk, Kcnn3, Gipr, Vti1a, Ern1, Zfp389, Pgbd5, Pnpo, Fdft1,
Dydc1, Psmg1, Zfp820, Hyls1, Wnk1, Gtf2h4, Armc8, Ccdc97, Rims1, Ttc39c, Ca11, Myof, Rgs19, 9230116N13Rik, Prim2, Zfp28, Zfp410, Glb1l2, Mettl16, Slc25a27, Cep57l1, Lamc3, Zfyve1, Lgr5, Abca1,
Bkgd, Stk32b, Cr1l, Grem1, Dyrk3, Rnf141, Zfp36, Aatk, Tctn3, Dchs1, Rab10os, Alkbh2, Tc2n, Angptl1, Zfp113, 2310001K24Rik, Ube2e1, Nup62cl, Zfp947, Slc36a4, Ap1m1, 5730455P16Rik, Cgref1, Atm, Shisa7, Hs3st1,
Trip4, Emx1, Trim21, Tmem62, Cep20, Glod4, Bag2, Rsbn1, Smarcad1, Med18, Ifih1, Commd4, Arhgap11a, Elp1, Prr16, Napa, Otub1, Gata3os, Ifnlr1, Zfp729a, 2310009B15Rik, Slc17a5, Pgap6, Coq3, Senp8,
Slbp, Camk1d, Abhd16a, Spata7, Gnal, Birc3, Sema7a, 2610306M01Rik, Nr2e1, Zscan29, Gbp5, Cdh1, Zbtb42, Plpp7, Snapin, Kbtbd12, Lpcat2, Tmem63a, Whrn, Wnt5a, Ttc39b, Gria2, Zscan26, 2900076A07Rik, Mertk,
Myrip, Exoc5, Smco1, Ice2, Cass4, Cd55, Sptlc2, Mrm1, Nxpe3, Senp5, Zfp286, Tubgcp6, Tcf23, Klhl26, Timm17b, Zfp873, Pcolce2, Tfpt, Cebpzos, Mob3a, Ramp3, Zfp940, Snrpa1, Zfp366, Uxs1,
Mycl, Cyp27a1, H2-Ab1, Mtnap1, Dock2, Ak8, Kcnq2, Cdh22, D130017N08Rik, Dmrt2, H2bc7, Cggbp1, Pcdhb21, Trim3, Shisal2b, H2ac4, Dglucy, Eci3, Pdcl3, Stmn2, Tmem231, Nfatc2ip, Vps51, Nipsnap1, Ifi204,
Foxo4, Usp31, Npl, Nup58, Zfp385a, Arpin, Mad2l2, Smug1, Scara3, Kdm1a, Pkd1l3, Sumo3, Ptger4, Dock10, Sf3a3, Zbtb8b, 3110001I22RIK, Tll2, Lynx1, Pik3r4, Arg2, Tbce, Wnt11, Gm2897, Spry4,
Dnajc15, E2f5, Zswim9, Urod, Cckbr, Mitf, Atox1, Necab3, Marchf8, Tars3, Ddx25, Gm20257, Serf1, Spata4, Dpp7, Slc35d2, Cisd1, Fkbp14, Mgat5b, Castor1, Dars2, Rgs22, Glp1r, Nsl1, Smkr1-ps,
Slc25a4, Tgfbrap1, Esf1, Serpinb1a, Ttc34, Mon1b, Ihh, 9330175M20Rik, Gipc2, Acss1, Nlgn3, H2bc9, Hcfc1r1, Pcmtd2, Tceal1, Pcdhga5, Gabbr2, Eif3c, Slc6a13, Chac2, Dph6, Zfp488, Enpp5, Ppp1r3f, Tomm20l,
Gldn, St8sia6, Cd1d2, Ccser1, Zfp109, B130034C11Rik, Adgrg6, Hcar1, Slc22a5, Zfp709, Pheta1, Dync2li1, Asxl1, Mir137, Ggnbp1, Ptpn21, Tlr3, Far1, D430020J02Rik, Zfp939, Krt222, Ccp110, Fhl4, Elp6, Cnksr2,
Zbtb21, Insyn1, Phka2, Bms1, Epb41l4a, En2, Atg4b, Srxn1, Cldn34c1, Neurl2, BC029722, Itpa, Caprin2, Exoc8, Cd180, Dyrk2, Zfp429, Drd5, Zkscan2, Cyp4f16, Lama1, Grm7, Pmf1, Neurl1a, Rflna,
Col4a3, C330013E15Rik, Cast, Cidea, Pgap2, Zfp773, Aass, Efnb2, Med4, Calcrl, Hcst, Ephb2, Ogdhl, Mgst3, Ubc, Fgfr4, Bspry, Dmac2, Ufsp1, Src, Gprasp3, Timm44, Stk32a, Tshz2, Smarca5-ps
